Set: abnormal craniofacial bone morphology
Species: Mus musculus (genes given as human orthologs)
Database: Harmonizome dataset MPO Gene-Phenotype Associations
Description: any structural anomaly of the cranial or facial bones (Mammalian Phenotype Ontology, MP_0002116)
Link: http://www.informatics.jax.org/searches/Phat.cgi?id=MP:0002116
Set type: phenotype
Association: gene-phenotype associations from phenotyping studies of knockout mice
Measurement: association by various assays depending on phenotype

Genes (442):
TGFB2, AMBN, PTH, PKDCC, RND3, HYAL2, DNAH5, THRB, HTT, PRICKLE1, XYLT1, DLX5, HMX1, CYP51A1, IFT88, RUNX2, ANKRD11, PAX8, LAMA5, GATA3, RGMA, MAFB, DDR1, CITED2, CDX1,
PTH1R, TBX22, SF3B2, DISP1, CSF1, EDA, BNC2, TOM1L2, CHUK, RPGRIP1L, RARB, FOXF2, BMP1, ATF4, HAND2, SMARCA4, FBXO11, HHAT, AKR1A1, TIPARP, GBX2, GAD1, EGR2, PCGF2, DNAAF4,
PAX6, HDAC4, FGFR1, DRC1, PRDM16, PTK7, PCSK6, DNM3OS, DNASE1L2, HAPLN1, FAM20C, PTHLH, BRD4, EYA1, ATR, IFT80, RFNG, SUFU, AXIN1, SH3PXD2B, HOXD4, RARA, CDO1, SLC4A4, RAF1,
PLCB1, SHH, CNBP, SOX11, COL11A2, YBX1, PITX1, KCNJ2, HIC1, NPR3, TYRP1, COL11A1, CREBBP, FANCA, FOXI3, C10orf120, SPEF2, BCL11B, LRP6, ATXN1L, NDST1, BMPER, TNFSF11, EFNB1, DLX6,
FOXI1, DLG1, BMP4, FUZ, AP2B1, ERF, RYR1, IHH, BRAF, TNFRSF11B, TWIST1, SLC25A21, FOS, MAST4, WNT9A, NOG, IFT57, SC5D, TFAP2A, TRPS1, DLL3, AMELY, ALKBH1, TNF, PAX9,
PHEX, PKD1, FGFR3, KDM4B, CTNNBIP1, JAG2, SH3BP2, PRKG2, EVC, SFN, SLC35D1, SIK3, FOXG1, SKI, NAPA, SIX3, MBOAT7, CTNNB1, DNAH11, DKK1, MSX2, ROR2, SLC27A4, LAMA2, APAF1,
KLF2, L1CAM, LMNA, GLI2, DPH1, CDON, ITGB1, ITGB1BP1, PGAP1, EDNRA, CBFB, NKX3-2, SMC3, SCHIP1, COL1A1, ROBO1, SP3, FGFRL1, SATB2, PBX1, ALPL, PTCH1, HOXA2, SLC26A2, ZMPSTE24,
FBN1, ANO6, GDF6, TCF15, EDN1, PDGFRA, NPHP3, PTPN11, DMRT2, ANKH, SLX4, SRA1, TBX15, EVC2, PAPPA2, IL10, RYK, POU3F3, WNT5A, CPAP, CCND1, CYCS, GLI3, RPS6KA3, SETD5,
CASK, OTX2, DCTN5, PFAS, PYGO2, DPCD, NME7, SIRT1, ATMIN, TBX18, TGIF1, LPAR4, MED31, GJA1, CREB3L2, MECP2, FBLN1, IDUA, TACC3, FLVCR1, NME5, EDNRB, NSUN2, SHROOM3, IRF6,
CHST11, FKRP, FGF9, PEX2, TP53BP2, PAK1IP1, HOXD1, ARSB, RSPO2, BMP5, GSK3A, STK36, AXIN2, HSPG2, SGSH, OTULIN, LMX1A, POSTN, SOSTDC1, SMPD3, COL2A1, NKD1, RAI1, RARG, CDK5RAP2,
DNMT3B, XPNPEP1, UBE3B, ISL1, GPC3, PHC1, KAT6B, NFIX, PAX1, PTPN9, TRIP11, EIF4H, CHRD, PIGA, MNT, SUMF1, LMNB1, MARCKS, SSBP3, DYNC2H1, GUSB, EGFR, TCOF1, MSX1, FOXC2,
MECOM, PC, SLC39A13, TFPI, CDKN1C, MIR140, HYDIN, LEF1, PRKRA, SOS1, DUSP6, SIRT6, IFNG, PDS5B, PDPK1, GLG1, NAGLU, DHRS3, NSD2, CACNA1S, GTF2IRD1, POU3F4, NXN, MBTD1, DDR2,
ALDH1A3, IFT25, HOXA1, FGFR2, SUCO, WNT1, LTBP3, ALX1, PSIP1, PAPSS2, CYP26B1, TP63, ARID5B, SOCS7, ZFAND5, ZNF521, SPRY4, NPR2, ZIC5, CBX2, FOXC1, KAT6A, OSTM1, ARL6, COL18A1,
SALL4, KAT14, DIAPH1, GSC, TNFRSF11A, COL27A1, DSCAM, SMAD2, ANTXR1, NPPC, HOXA3, NIPBL, TGFB1, GJB2, SIM2, HRAS, FOXA2, FGF18, PITX2, CCN3, TBX1, GRHL2, MYSM1, CSF1R, IFT27,
SIX1, VEGFA, HDAC8, ECE1, TSHZ1, CLCN7, AGAP1, TMEM67, ZIC3, INHBA, EXOC3L2, MYH10, MMP14, ACAN, APC, BMP7, MMP2, GRB2, IDS, DAAM2, LTBP1, LLGL1, PAX7, HAT1, NELL1,
FIGN, NABP2, SMG1, HOXD3, SOX9, SOX5, NFIC, IL4, CASP3, LMX1B, PEX11B, LRP2, CRKL, PHF20, JAM3, MN1, WDR19, CTSK, EHD1, RPL38, SCUBE1, DLX2, SRC, LMO4, CHD7,
DNAI1, ABL1, TP73, KDM6A, TMEM107, CHSY1, LRP5, TWSG1, SGPL1, ACVR2A, ZEB1, MSI1, DYM, E2F4, NEK1, ALX4, CSRNP1, GAS1, DMRT3, CCN2, BAZ1B, ASXL1, THRA, DLX1, PRRX1,
CCDC39, EMX2, IL12B, DMP1, OTX1, MMP16, E2F5, CEP290, FREM1, PSEN1, ANXA1, PPT1, HECTD1, MKS1, KIF14, AMER1, CELSR1
